# HOXA11 (homeobox A11)

Organism: Homo sapiens
Source: ChEA3 tissue library, skin
Content: genes co-expressed with the factor in samples of this tissue

Co-expressed genes (300):
MAP1A, GAMT, WNT5B, TWIST2, EVA1B, MRGPRF, ADAM33, CD248, HIC1, MOXD1, MXRA8, MEIS3, CNTNAP1, TRIOBP, LAYN, THY1, ANXA11, ALPK2, RTL8C, EFEMP2, MYLK, FOXF2, MASP1, GRHPR, CD99,
PCOLCE, ALDH3B1, RP11-42O15.2, NFATC4, MAGED1, NR2F2, NR2F1, GATA2, RP11-302F12.1, RP11-599B13.6, DRAM1, KANK2, NID2, RECK, NUMBL, PODNL1, TPM2, GADD45GIP1, RPL7AP3, SHISA4, FBLN5, TRNP1, OAF, RP11-585K6.2, RP11-742D12.1,
MRC2, RPL38P3, AC096649.1, VASN, LTAP1, PHOX2A, COPZ2, RP11-553E24.1, RAC1P5, TGFB1I1, HOXA10, FFAR1, RP11-108K3.5, TCEAL3, CTD-2272G21.2, CIB1, SELENOM, PTMAP3, IGFBP4, POLB, CHMP2A, TWIST1, CTB-47B11.1, AGGF1P3, ZCCHC24,
RPL12P26, LOXL1, CCDC71L, KRT18P21, CERCAM, NRSN2, KRT18P38, ANPEP, RPL32P28, PRRX2, CREB3L1, PPIAP15, LGALS1, S100A4, EHD2, NT5DC2, TBX3, RPS18P1, PDCD5, HSPD1P5, H3C9P, RPL32P33, PCDH18, SLC35A2, PARVA,
RPL36AP21, ANTKMT, PLIN3, MKX, PRAF2, KIRREL3, FLOT1, PDCD5P2, RP11-311D14.1, CLIP3, OLFML3, P3H3, AHRR, MAPK3, S1PR3, MSRB3, RPL23AP91, PCDHB19P, RPS20P4, TBX5, TBX4, PEA15, WNT5A, CLEC11A, CTD-2651B20.5,
CEMIP, RP11-306I1.1, PAMR1, CAVIN3, NFASC, DMPK, RNF24, RP11-114H23.3, GS1-21A4.2, RCN3, C12orf75, CDAN1, CALHM2, RPL22P11, SNX17, PAPSS2, RP11-568J23.1, COL1A2, FKBP10, WDR1, SIM1, OXTR, MYL9, VEGFC, SC22CB-1E7.1,
LMOD1, ENG, RP11-328L11.1, PRR16, AC092570.3, F10, RP11-466F5.3, GALNT4, FAM161B, FBXL7, RPS10P5, CDH11, FAR2P3, RP11-290O12.1, RPL7AP34, RP4-583P15.14, MAB21L1, RP11-543B16.1, RP11-159H10.1, ATP6V0CP3, SEPTIN11, NHERF2, TSPAN5, SRA1, ARL2BP,
LARP6, CITED2, CYB5R3, SYDE1, CAVIN1, BDKRB2, GPX8, FBXL12, RPL7AP30, AC073072.7, EXT1, IGFBP6, GPR176, RPS17P2, COMT, CLMP, FMN2, FBLN1, GPHRA, PRKCA, UCHL1, RP5-1097F14.1, CDC42EP3, HOXA13, DKK3,
AC009120.8, RP11-289K10.1, TMEM119, BAG2, EMILIN1, RP3-455J7.3, SSC5D, CKAP4, DAB2, GATC, ADGRA2, SMIM3, MGLL, AC093142.2, PKD2, CLVS1, RP4-575N6.2, HMGN2P17, CDC42EP2, SMPD1, C14orf132, LMO7, RPS27AP2, DDR2, MBOAT7,
TRAM2, ADM, SECTM1, DDX6P2, DSEL, RP11-275I14.2, MRPS10P1, FAM91A3P, CCDC85B, GAPDHP32, SLC17A9, CPT1C, SLC2A10, RITA1, GAPDHP67, GPSM1, SPACA7, NID1, FHL2, P3H4, PIP5K1C, ADAMTS1, CLIC1P1, IRAG1, RP11-564A8.4,
GAPDHP23, RAB3IL1, RP11-445N18.3, TUBBP6, BACE1, GATB, SNX18, TSHZ1, HECW1, AC004461.4, CAMK1, LPAR1, COL6A3, AR, AL022237.3, ARHGEF25, AKIRIN1, LBH, ISY1, ZNF707, RP11-685B14.1, FKBP2, ST6GALNAC6, NEXN, RP11-244J10.1,
HGH1, MME, CRADD, FBLN2, RPL7P60, FARP1, MAN2B2, B3GNT9, LY6E, RPL12P33, AC006539.2, FZD2, DECR2, PCGF2, SPEG, ZYX, RP11-435F17.1, PDE4DIPP4, BRI3, MYL6, CPZ, COLEC12, RP11-677M14.5, SNRPFP1, AC092651.1
